microRNA set: peroxisomal membrane transport (GO:0015919)
Species: Homo sapiens
Database: miEAA, GO Annotations indirect mature

microRNAs (4):
- hsa-miR-23a-3p
- hsa-miR-26b-5p
- hsa-miR-615-3p
- hsa-miR-96-5p
